Organism: Homo sapiens
Source: Alliance of Genome Resources disease annotations
Evidence codes: IAGP association of genotype and phenotype

Associated genes (1):
- POLG2 (DNA polymerase gamma 2, accessory subunit): implicated, IAGP

Disease: mitochondrial DNA depletion syndrome 16
A mitochondrial DNA depletion syndrome characterized by infantile onset of fulminant hepatic liver failure that has material basis in homozygous mutation in the POLG2 gene on chromosome 17q23.3.
Identifier: DOID:0070446
Synonyms: mitochondrial DNA depletion syndrome 16 (hepatic type); MTDPS16
Parent terms: is a autosomal recessive disease; is a mitochondrial DNA depletion syndrome
